Organism: Macaca mulatta
Source: Gene Ontology annotations
Aspect: molecular function
Evidence codes: IBA biological aspect of ancestor; IEA electronic annotation

Genes annotated directly (1):
- ADRB3 (adrenoceptor beta 3): enables, IBA; IEA

GO term: beta3-adrenergic receptor activity
Combining with epinephrine or norepinephrine to initiate a change in cell activity via activation of a G protein, with pharmacological characteristics of beta3-adrenergic receptors.
Identifier: GO:0015052
Synonyms: beta3 adrenoceptor
Parent terms: is a beta-adrenergic receptor activity
